GO term: all-trans-retinol 13,14-reductase activity
Species: Xenopus tropicalis
Database: Gene Ontology annotations
Description: Catalysis of the reaction: all-trans-13,14-dihydroretinol + A = all-trans-retinol + AH(2). Note that this reaction has only been observed to occur in the opposite direction.
Identifier: GO:0051786
Synonyms: (13,14)-all-trans-retinol saturase activity; all-trans-13,14-dihydroretinol:acceptor 13,14-oxidoreductase activity; all-trans-retinol:all-trans-13,14-dihydroretinol saturase activity
Parent terms: is a oxidoreductase activity, acting on the CH-CH group of donors
Aspect: molecular function
Evidence codes: IBA biological aspect of ancestor; IEA electronic annotation

Genes annotated directly (1):
- retsat (retinol saturase (all-trans-retinol 13,14-reductase)): enables, IEA; IBA
